Set: negative cofactor 2 complex
Species: Homo sapiens
Database: Harmonizome dataset GO Cellular Component Annotations 2023
Description: A heterodimeric protein complex that can stably associate with TATA-binding protein on promoters, thereby preventing the assembly of transcription factors TFIIA and TFIIB and leading to repression of RNA polymerase II transcription. The two subunits, NC2alpha (Drap1) and NC2beta (Dr1), dimerize through histone fold domains of the H2A/H2B type present in the amino termini. (Gene Ontology, GO_0017054)
Link: http://amigo.geneontology.org/amigo/term/GO:0017054
Set type: cellular component
Association: gene-cellular component associations from curated gene annotations
Measurement: association by literature curation

Genes (2):
DR1, DRAP1
